GO term: protein N-linked glycosylation
Species: Caenorhabditis elegans
Database: Gene Ontology annotations
Description: A protein glycosylation process in which a carbohydrate or carbohydrate derivative unit is added to a protein via the N4 atom of an asparagine residue.
Identifier: GO:0006487
Synonyms: protein amino acid N-linked glycosylation
Parent terms: is a glycoprotein biosynthetic process
Child terms with annotated genes: dolichol-linked oligosaccharide biosynthetic process (14); N-glycan processing (12)
Aspect: biological process
Evidence codes: IBA biological aspect of ancestor; IDA direct assay; IEA electronic annotation; IGI genetic interaction; IMP mutant phenotype; ISS sequence or structural similarity; NAS non-traceable author statement

Genes annotated directly (17):
- algn-11 (GDP-Man:Man(3)GlcNAc(2)-PP-Dol alpha-1,2-mannosyltransferase): involved in, ISS
- stt-3 (Dolichyl-diphosphooligosaccharide--protein glycosyltransferase subunit stt-3): involved in, NAS PMID:23691084; IBA
- ostd-1 (Dolichyl-diphosphooligosaccharide--protein glycosyltransferase subunit 2): involved in, NAS PMID:23691084
- gly-20 (Alpha-1,6-mannosyl-glycoprotein 2-beta-N-acetylglucosaminyltransferase): involved in, IMP PMID:22485160; IBA
- ostb-1 (Dolichyl-diphosphooligosaccharide--protein glycosyltransferase 48 kDa subunit): involved in, NAS PMID:23691084; IEA; IBA
- gly-12 (Alpha-1,3-mannosyl-glycoprotein 2-beta-N-acetylglucosaminyltransferase): involved in, IDA PMID:9867843; IBA
- gly-2 (Alpha-1,6-mannosylglycoprotein 6-beta-N-acetylglucosaminyltransferase): involved in, IDA PMID:11937505; IBA
- algn-8 (Dolichyl pyrophosphate Glc1Man9GlcNAc2 alpha-1,3-glucosyltransferase): involved in, ISS
- fut-8 (Alpha-(1,6)-fucosyltransferase): involved in, IDA PMID:15604090; IBA
- fut-6 (Alpha-(1,3)-fucosyltransferase fut-6): involved in, IMP PMID:15364955
- ZK686.3 (putative dolichyl-diphosphooligosaccharide--protein glycosyltransferase subunit 3): involved in, NAS PMID:23691084; IBA
- rfth-1 (Man(5)GlcNAc(2)-PP-dolichol translocation protein RFT1): involved in, ISS
- ribo-1 (Dolichyl-diphosphooligosaccharide--protein glycosyltransferase subunit 1): involved in, NAS PMID:23691084; IBA
- gly-14 (Alpha-1,3-mannosyl-glycoprotein 2-beta-N-acetylglucosaminyltransferase): involved in, IDA PMID:9867843; IBA
- dad-1 (Dolichyl-diphosphooligosaccharide--protein glycosyltransferase subunit dad-1): involved in, NAS PMID:23691084; IBA
- fut-1 (Alpha-(1,3)-fucosyltransferase fut-1): involved in, IMP PMID:15364955
- uggt-1 (UDP-Glucose Glycoprotein glucosylTransferase): involved in, IGI with PomBase:SPBPJ4664.06 PMID:22073243; IMP PMID:22073243; IBA

Genes annotated directly: involved in, IBA (9):
algn-9, gly-13, uggt-2, uda-1, algn-10, mogs-1, F52B11.2, algn-12, R03E9.2

Complexes and other annotated entities (1):
- Oligosaccharyltransferase complex: involved in, NAS PMID:23691084

Further genes annotated to more specific terms (18):
- aagr-3 (Glucosidase II subunit alpha)
- aagr-4 (Glycoside hydrolase family 31 N-terminal domain-containing protein)
- algn-13 (UDP-N-acetylglucosamine transferase subunit ALG13)
- algn-14 (UDP-N-acetylglucosamine transferase subunit ALG14)
- algn-2 (Alpha-1,3/1,6-mannosyltransferase ALG2)
- algn-5 (Dolichyl-phosphate beta-glucosyltransferase;dolichyl-phosphate beta-glucosyltransferase)
- algn-6 (putative dolichyl pyrophosphate Man9GlcNAc2 alpha-1,3-glucosyltransferase)
- algn-7 (UDP-N-acetylglucosamine--dolichyl-phosphate N-acetylglucosaminephosphotransferase)
- aman-2 (Alpha-mannosidase)
- aman-3 (Alpha-mannosidase)
- dpm-1 (Dolichol-phosphate mannosyltransferase subunit 1)
- dpm-3 (putative dolichol-phosphate mannosyltransferase subunit 3)
- fut-3 (Alpha-(1,3)-fucosyltransferase fut-3)
- fut-5 (Alpha-(1,3)-fucosyltransferase fut-5)
- galt-1 (Beta-1,4-galactosyltransferase galt-1)
- mans-1 (alpha-1,2-Mannosidase)
- srdf-3 (Polyprenal reductase)
- ZK1307.8 (Glucosidase 2 subunit beta)
